# childhood acute myeloid leukemia

Organism: Danio rerio
Source: Alliance of Genome Resources disease annotations
Evidence codes: IEA electronic annotation

A childhood acute myeloid leukemia that is characterized by the rapid growth of abnormal white blood cells that accumulate in the bone marrow and interfere with the production of normal blood cells.

Associated genes (2):
- ier2a (immediate early response 2a): marker via orthology, IEA based on IER2 (Hsa)
- ier2b (immediate early response 2b): marker via orthology, IEA based on IER2 (Hsa)

Identifier: DOID:0070323
Synonyms: childhood acute myeloid leukaemia; paediatric acute myeloid leukaemia; pediatric acute myeloid leukemia
Parent terms: is a childhood leukemia; is a acute myeloid leukemia
